# Unchar-5 iModulon

Organism: Pseudomonas syringae pv. tomato DC3000
Source: iModulonDB, dataset modulome
Method: independent component analysis of an RNA expression compendium
Expression variance explained: 0.48%

Member genes:
- PSPTO_0049: phage Gp37/Gp68 family protein [Replication, recombination and repair]
- tcmP (PSPTO_0050): three-Cys-motif partner protein TcmP
- PSPTO_0051: hypothetical protein [Intracellular trafficking, secretion, and vesicular transport]
- PSPTO_0200: ATP-grasp domain-containing protein [Function unknown]
- PSPTO_RS01055: GNAT family N-acetyltransferase
- PSPTO_0201: hypothetical protein [Coenzyme transport and metabolism]
- PSPTO_0202: MFS transporter [Amino acid transport and metabolism]
- PSPTO_0203: cysteine synthase family protein [Amino acid transport and metabolism]
- PSPTO_RS01075: ParB N-terminal domain-containing protein [Transcription]
- PSPTO_RS01295: hypothetical protein
- hopU1 (PSPTO_0501): type III effector HopU1
- hopH1 (PSPTO_0588): type III secretion system effector protein [Function unknown]
- tnpB (PSPTO_0669): IS66 family insertion sequence element accessory protein TnpB [Replication, recombination and repair]
- PSPTO_0836: HAD family phosphatase [Function unknown]
- PSPTO_RS04760: M20 family peptidase [Amino acid transport and metabolism]
- PSPTO_1023: MotA/TolQ/ExbB proton channel family protein [Intracellular trafficking, secretion, and vesicular transport]
- PSPTO_RS05815: hypothetical protein
- PSPTO_RS06170: hypothetical protein
- PSPTO_RS06450: hypothetical protein
- PSPTO_1222: hypothetical protein [Defense mechanisms]
- PSPTO_1613: response regulator transcription factor [Transcription]
- PSPTO_RS11325: DUF1534 domain-containing protein
- PSPTO_2429: phenylacetate--CoA ligase family protein [Coenzyme transport and metabolism]
- PSPTO_2430: cysteine synthase family protein [Amino acid transport and metabolism]
- PSPTO_2431: aminotransferase class I/II-fold pyridoxal phosphate-dependent enzyme [Amino acid transport and metabolism]
- PSPTO_RS14670: hypothetical protein
- PSPTO_RS16620: hypothetical protein
- PSPTO_RS16640: hypothetical protein
- PSPTO_RS17680: hypothetical protein
- PSPTO_3616: caspase family protein [Function unknown]
- PSPTO_RS18680: TIR domain-containing protein
- PSPTO_3929: cold shock domain-containing protein [Transcription]
- PSPTO_3930: RNA-directed DNA polymerase [Replication, recombination and repair]
- PSPTO_3995: ATP-binding protein [Function unknown]
- cro (PSPTO_4009): Cro/Cl family transcriptional regulator [Function unknown]
- PSPTO_RS21700: hypothetical protein
- PSPTO_4345: type VI secretion system tube protein Hcp [Function unknown]
- PSPTO_4387: hypothetical protein
- PSPTO_RS22740: DUF1911 domain-containing protein [Function unknown]
- PSPTO_4634: N-acetylmuramoyl-L-alanine amidase [Function unknown]
- PSPTO_RS23990: hypothetical protein
- PSPTO_4635: YdcF family protein [Function unknown]
- PSPTO_4733: hypothetical protein
- PSPTO_4741: hypothetical protein
- PSPTO_4742: integrase [Replication, recombination and repair]
- PSPTO_4743: hypothetical protein [Replication, recombination and repair]
- PSPTO_4744: site-specific integrase [Replication, recombination and repair]
- PSPTO_4746: integrase [Replication, recombination and repair]
- PSPTO_4767: pentapeptide repeat-containing protein [Function unknown]
- PSPTO_4835: prepilin peptidase [Post-translational modification, protein turnover,and chaperones]
- PSPTO_4967: hypothetical protein [Function unknown]
- PSPTO_RS25690: hypothetical protein
- PSPTO_RS26885: hypothetical protein
- PSPTO_5206: calcium sensor EFh [Cell wall/membrane/envelope biogenesis]
- PSPTO_5207: DUF1311 domain-containing protein [Function unknown]
- PSPTO_5209: hypothetical protein [Cell wall/membrane/envelope biogenesis]
- PSPTO_RS26910: tetratricopeptide repeat protein [Function unknown]
- PSPTO_RS27750: hypothetical protein
- PSPTO_5373: hypothetical protein
- PSPTO_RS27995: hypothetical protein [Function unknown]
- PSPTO_RS28000: hypothetical protein [Function unknown]
- PSPTO_5646: hypothetical protein
- PSPTO_5645: hypothetical protein
- PSPTO_5461: acyl-CoA dehydrogenase [Energy production and conversion]
- PSPTO_5565: hypothetical protein
- PSPTOB0043: MFS transporter [Amino acid transport and metabolism]

Function: several unknown genes, type III effectors, cold shock domain-containing proteins, RNA-directed DNA polymerase, integrase, cysteine synthase familiy proteins
Category: Uncharacterized
